Relations of Homo sapiens RNF220 in MSigDB transcription factor motif sets, through Pathway Commons

RNF220 has its expression controlled by DDIT3; FOXO4; GTF3A; HMGA1; HSF1; IRF1; IRF2; LEF1; MAZ; MYOD1; MYOG; OR5I1; PAX2; PAX5; PAX8; PITX2; RREB1; RUNX1; SP1; SRY; STAT1; STAT6; TCF3; TFAP2A; TFAP2C.